# TET3

Organism: Homo sapiens
Source: Harmonizome dataset Pathway Commons Protein-Protein Interactions
Set type: interacting protein
Association: protein-protein associations from low-throughput or high-throughput protein-protein interaction data
Measurement: association by data aggregation

tet methylcytosine dioxygenase 3. Members of the ten-eleven translocation (TET) gene family, including TET3, play a role in the DNA methylation process (Langemeijer et al., 2009 [PubMed 19923888]).[supplied by OMIM, Nov 2010] (NCBI Entrez Gene Database, 200424)

Genes (29):
AARSD1 APP ASH2L BAG2 BAG4 CACYBP CUL1 CXXC1 DPY30 ELP1 HCFC1 HSF2 MCM3 MLF1 MLF2 NUDCD3 OGT POLR2B POLR2C PSMD2 RBBP5 SETD1A SGTA SIN3A STIP1
STUB1 TET2 WDR5 WDR82

Link: http://www.ncbi.nlm.nih.gov/gene/200424
